MP_HYPOGLYCEMIA
Mus musculus, MSigDB 2026.2.Mm, Mammalian Phenotype Ontology

low levels of plasma glucose in the circulating blood; this generally refers to a pathological state

Exact source: MP:0000189

Members (107):
Abcc8, Abcc9, Abcg1, Acadl, Acads, Acadvl, Acss1, Adcyap1, Adra2a, Agl, Agpat1, Aqp7, Arv1, Arx, Atp8a2, Avpr2, Bag3, Bub1b, Cacna1c, Cebpa, Cebpb, Cpe, Derl2, Dgat2, Dnajb9,
Eif2s1, Eif4ebp1, Entpd5, Epm2a, Fabp3, Fabp4, Fah, Fbp1, Fgf21, Fgf23, Fgfr2, Foxa1, G6pc1, Gcgr, Gck, Gga1, Gga2, Gga3, Ghr, Gk, Gpc3, Hacd2, Hadha, Hells, Hltf,
Hmgb1, Inhba, Inppl1, Jak1, Kcnb1, Kcnj11, Kl, Klf15, Lep, Lepr, Lmna, Mark2, Mark3, Mbd5, Mc2r, Men1, Mettl15, Mgat2, Myo5b, Nfe2l2, Nlrp1a, Oxct1, Pck1, Pcsk1, Phip,
Phox2a, Pik3r1, Pitpna, Plpp7, Ppara, Ppard, Ppargc1a, Pptc7, Ptf1a, Pygl, Rraga, Scg5, Sirt6, Slc17a9, Slc22a5, Slc25a13, Slc37a4, Slc52a3, Socs7, Sqstm1, St3gal5, Suco, Tbx19, Tcf7l2, Tnks,
Traf3, Twist2, Txnip, Ubr1, Vipr1, Wwox, Zbtb20
